# peripheral nervous system axon regeneration

Organism: Rattus norvegicus
Source: Gene Ontology annotations
Aspect: biological process
Evidence codes: IDA direct assay; IEP expression pattern; ISO sequence orthology

The regrowth of axons outside the central nervous system (outside the brain and spinal cord) following an axonal injury.

Genes annotated directly (12):
- Mmp2 (matrix metallopeptidase 2): involved in, IDA PMID:15026117
- Tspo (translocator protein): involved in, IEP PMID:8977149
- Nefl (neurofilament light chain): acts upstream of or within, ISO
- Chst3 (carbohydrate sulfotransferase 3): involved in, IEP PMID:16495484
- Apoe (apolipoprotein E): involved in, IEP PMID:2120218
- Apoa4 (apolipoprotein A4): involved in, IEP PMID:2120218
- Apoa1 (apolipoprotein A1): involved in, IEP PMID:2120218
- Apod (apolipoprotein D): involved in, IEP PMID:2120218
- Ncam1 (neural cell adhesion molecule 1): involved in, IEP PMID:15679872
- Calu (calumenin): involved in, IEP PMID:15509515
- Map1b (microtubule-associated protein 1B): involved in, IEP PMID:10924960
- Tnc (tenascin C): acts upstream of or within, ISO | involved in, ISO

Identifier: GO:0014012
Synonyms: axon regeneration in peripheral nervous system
Parent terms: is a axon regeneration
